Factor: POU2F1 (POU class 2 homeobox 1)
Organism: Homo sapiens
Source: ChIP-Atlas target genes
Method: ChIP-seq peaks within 1 kb of the transcription start site, averaged over public experiments; at most 1,000 genes are listed

Genes ranked by mean peak score (1000):
ELL, FAM219A, DNAI1, CNOT12, AHCY, ZBTB4, POLR2A, STAT3, BLCAP, ERCC2, RRAS2, RNF169, TMEM259, SNTB2, PLEKHG2, PARP2, TUT1, CCDC107, INTS6L, POLDIP3, OPA3, PRKRIP1, DIAPH1, NFIB, MED16,
PKNOX1, ZCCHC24, UBA1, NADSYN1, ETV5, GSTA4, RRAS, THRA, E2F3, H2BC26, H2AC25, ELF3, DLX1, H2BC18, ZCWPW1, MEPCE, SLC1A5, SIRT4, HMGB3, PANK4, ZMIZ2, FZD8, PIM2, FNBP4, CHD9,
PHLPP1, TRMT112, PRDX5, CBFA2T3, GTPBP1, KCNAB2, WDR74, LGR4, CADM1, H2BC4, H2AC6, ACSL3, JAG1, UCKL1, CLSTN2, TSPAN13, FBXO47, TTI2, FCHO1, CACFD1, PER2, PRR15L, IRF3, BCL2L12, SPECC1,
IFRD2, ZNF428, H2BC17, H2AC17, H2BC12, H2AC12, ATP1B2, TET2, CALCOCO1, EGR2, ABTB2, SREBF2, JAG2, H2BC21, H2AC20, H2AC19, H2AC18, WWC2, APOBEC3D, TOP1, RUVBL2, GYS1, SPATA13, FAM117A, CHMP4B,
H2AC21, PRRC2A, ATF7IP, FEM1A, SH3GL3, TRMT1L, SWT1, OSBPL2, FKBP5, PRDM10, H3-3B, MRPL24, MTRNR2L8, ACBD4, ABTB3, CABLES2, H2BC5, GADD45A, TCEA2, NUDCD1, TTLL6, TMEM39B, LENG9, WWTR1, HSPA2,
PRCC, ARPC5, KBTBD7, TAX1BP3, EMC6, PEX11B, H2AC15, DDX23, POLM, STAU1, HEXB, POU2F1, SINHCAF, PPFIBP1, ACTN4, MAFA, H2BC15, AMER1, BABAM1, BANP, REXO1, ZNF563, OCEL1, NAP1L4, CFAP58,
PPRC1, H3C4, H2BC7, H2AC7, ZNF354C, OAZ2, EGLN2, TMEM256, DPYSL2, GRWD1, DDX50, NRXN3, SPATC1L, HS3ST3B1, CDV3, TEF, H2BC8, H2AC8, RGS9, LMAN2L, STOM, C12orf57, UBE2S, MTRNR2L2, TXNRD1,
TARBP2, CTDSPL2, CELF6, PHC2, ADNP, AP2M1, BIRC5, TRERF1, KBTBD6, SRF, ITSN1, CRYZL1, TIMM21, FBXO15, ADGRB2, CREB3L1, SMPD3, PLCXD1, LRRC56, SP2, SLC45A4, H2BC14, H2AC14, HPCAL4, TP53INP2,
LZTFL1, REXO2, BTRC, MMACHC, GARIN5A, EMC10, CCDC163, TRAF7, MYLK, SCRIB, INTS6, OPA1, MNT, THYN1, ACAD8, CALR3, C19orf44, H2BC3, RGPD2, RGPD1, NUP153, NT5C, CHD6, SIN3A, XPO7,
PFKFB4, H2AC4, H3C13, H2AJ, ING1, ZGPAT, ARFRP1, CYCS, MAF, PA2G4, ST3GAL2, VCPIP1, C8orf44-SGK3, PITRM1, WDCP, H2BC11, H2AC11, SCNM1, LYSMD1, CCDC146, YJU2, STARD7, BMP6, DCXR, OTUB2,
LDB1, CLPB, B3GALNT2, TEAD4, OSBP, EOLA1, LRCH4, FBXO24, FAM168A, MEF2B, CRTC2, MXD4, SUFU, ACTR1A, UBE2T, RBM17, ARL5A, LYN, DLGAP5, ZNF337, UPK3A, GSPT1, LIPG, FEZ1, PWWP2A,
TFRC, HMGA1, TLN1, CREB3, CCDC80, TMEM41A, ZNF140, NUF2, CCDC90B, USP35, KCTD21, DGAT1, ST6GAL1, SNED1, MICOS13, HSD11B1L, RIC8B, CASP1, TSNAXIP1, RANBP10, MCCC1, PRKCI, TTC33, FBXW11, ZNF56P,
MLXIPL, NEDD9, TNFAIP1, IRX2, IFT20, IRX2-DT, SCD, MAP4K4, CTDP1, GRHL2, NUDT15, SLC22A23, DHX8, ANO10, ABHD5, TMTC3, CEP290, TMEM120A, H2AC16, CCDC28B, FRA10AC1, ADNP2, PHF12, ARMH3, AKT2,
LCORL, ID2, NFIA, NCOA3, ZW10, MMP17, DACT3, KATNAL2, TMSB4X, MID1IP1, SLC12A9, PPARD, CCNL1, AHCYL2, EHD4, SORBS1, ZSWIM9, LIG1, ASPM, EIF3F, RFESD, RPL22, TTC13, EPHB4, CLP1,
PAFAH2, DDX49, COPE, PHB1, BAHCC1, PEMT, GSK3A, STK25, CLEC16A, KANSL1L, TDRKH, SNX19, SP1, ZNF354A, SCAMP4, ADAT3, NCAM2, PAX6, DRC9, ZFYVE1, SCAF1, GRK6, CHD1L, GLG1, SERTAD1,
HACL1, BTD, HES1, SC5D, CEP85L, C8orf76, POLR3E, TOR2A, ATL3, PDE8A, LRIG2, ELOC, DIXDC1, INTS9, HMBOX1, RFC4, MAP3K13, KMT2A, TBL3, ARL4A, C1orf159, CPEB2, AP2S1, STX18, TCF4,
RBBP8NL, H3-7, CAPN15, THOC3, NKIRAS1, RASEF, HIKESHI, PRUNE1, MINDY1, LTA4H, NPRL2, CYB561D2, POU2F3, JUND, NCBP2AS2, NCBP2, BOD1, RAB5B, DSTYK, ZNF564, SLC33A1, PPP1R12B, GTF2H4, SMAD2, CCDC59,
EIF4A3, H2BC10, PARL, STX16, LARS1, SURF6, HPS1, UBE2Q1, RNF44, TSSC4, ABHD2, EBF1, TMEM115, METTL26, RNF139, RNASEH2C, RFX1, LMLN, MRPS23, CDC73, MSANTD4, GPR137, PANK3, LETM1, QTRT2,
CCDC191, DESI2, NOP14, GRK4, HMGB1, JOSD2, MIGA2, ZNF500, COQ10B, SHB, GOLGA7, ZNF225, PNPLA6, PPP2R5B, TAF3, USP36, POR, FCSK, UBQLN4, LAMTOR2, WDR53, FBXO45, SEC62, ABCB6, UBR2,
HEXIM2, SSR3, ARL14EP, LUC7L, RAB3C, HTRA2, TRAPPC3, THRAP3, IFRD1, UNK, RPL27, NHLRC1, ING3, ZNF575, EEF1A1, SNAPC3, TBX6, CRCP, DCPS, BOLA1, SEC23B, IKBIP, APAF1, WDHD1, SOCS4,
TLE4, CACYBP, ACAP2, SLC25A32, DCAF13, VIPAS39, AHSA1, KAT7, ASB6, RPS6KB2, ZSWIM6, SLC25A36, GTF2H2C_2, FDXR, KCNH1, NDUFAB1, RBL1, BUB1B, UCHL5, RO60, LOC101927572, ALKBH6, KRR1, KIFBP, ZDHHC5,
RUVBL1, SLC44A1, MATCAP2, NBN, EBF2, USP8, SEC61A1, DNAJB4, SOX2, KCTD9, CDCA2, NOC3L, ISOC2, RBSN, GOLGA5, GBA1, VCPKMT, NDUFS7, CRBN, WBP2, TRMT61B, STIP1, RPS13, RUBCN, APOBEC3G,
EIF2D, RACGAP1, PIP4P1, PIGU, SMDT1, ABCC5, IGSF9, GORASP2, GLRX5, TBC1D31, HMG20B, TIPIN, XRRA1, SPCS2, ORMDL3, FDPS, TMEM60, PHTF2, PCNX4, CEP97, MRPS16, NUCKS1, GFM1, GRAMD2B, GBF1,
FAM43A, CLDND1, PSMD3, SELENOH, PPP4R3A, METTL15, KIF18A, SERPINI1, PDCD10, KIF15, KIAA1143, ZNF354B, LSG1, GID4, ATPAF2, POLR1F, NME1-NME2, NME1, ANGEL1, CHCHD3, CHEK1, LRRC59, RPS3, PRKAB2, ZNF444,
POMZP3, EIF4A2, GTF2H2, GRHL1, ATP5F1B, TOM1L2, TMEM43, DRC3, CHCHD4, MAF1, SNUPN, TMEM248, DDX41, FA2H, NDUFV1, ADK, GTF2H2C, FITM2, FNTB, TTC14, ALDH3B2, CDK5RAP3, PNPLA8, CTNNB1, ATG2A,
NOL11, MEN1, SEC11C, SNX17, EIF2B4, PCCB, ALG10B, EPRS1, FAM227B, DTWD1, NOTCH1, DNAJC19, TMEM218, ZFPL1, CDCA5, DENR, CCSER2, RANGAP1, ADSS2, GHITM, KHSRP, CDR2L, RTF2, PPP6R1, PYDC1,
ZNF583, G3BP1, NUTM2E, RPUSD4, SIRAL1, SLC25A12, ARHGAP19, PABPC1, USPL1, COG2, RPS6KA5, DGLUCY, NDUFA2, IK, CFAP20, GTF2H3, EIF2B1, ESRRG, ZCCHC8, NCEH1, SLC38A9, ATP5MJ, TMBIM6, ZNF25, OGDH,
EIF2S2, IFT172, CIRBP, FBXO34, VEZT, NOC4L, FGD6, DDX51, DUS3L, SRPRA, KHDC4, ARNT, FAM222A, NOTCH2NLC, GSE1, MVD, CEP128, POLE3, C9orf43, XTBD1, C1orf74, TPGS1, FMNL3, DCP1A, NOL7,
SPRING1, RNFT2, SLC25A19, MTF2, ICE1, TBC1D10B, MYL11, INTS5, GTF2IRD2B, FDXACB1, CFAP68, POU6F1, MRPL21, IGHMBP2, RAB5IF, ZC3H10, EXD1, CHP1, SF3B2, ZNF687, ORAI1, ALKBH3, SACK1D, NFX1, SEL1L,
CCDC174, RAB4B, RNF212B, FBXW5, C8G, SIK2, UBB, TRPC4AP, ATP6V0C, PGM2L1, ZNF37A, ABCF3, PACC1, ATP5MC2, FIGNL1, TENT5A, NRBF2, RNF2, NOLC1, HSPA8, NBPF1, ATR, SCAF11, ZNF595, PLS1,
H4C12, CDK8, TEX19, LRRC31, NTAN1, FH, METTL13, ZFYVE19, RASAL2, DNAJC17, CIC, ZC3H3, FAM228B, SUMF2, XXYLT1, CNIH4, ZNF420, MIA3, TMEM186, PMM2, DPY19L4, ZNF248, NDUFS3, KBTBD4, INVS,
ERP44, TSACC, CCT3, TRIP4, NR1D2, HIBADH, GET4, HEMK2, TEDC1, ATG7, SERP1, EIF2A, DIP2B, TIPARP, DCAKD, ADPGK, SSNA1, SNAPIN, ANAPC2, PODNL1, DCAF15, AURKAIP1, ARL8B, SLX1B, SLX1A,
BOLA2B, BOLA2, DDX42, CCDC47, RPP30, PCBP2, FBXO46, ATF3, ZBTB10, STAG1, LYPLAL1, ZSCAN22, ZSCAN32, ZNF174, SNRPE, RPLP0, FUT8, TMEM245, SYMPK, FOXA3, CTU1, RBBP5, DUSP23, KPNA2, EIF3M,
PTPRJ, SLC25A25, NAIF1, PAXBP1, TSEN15, RALGPS1, DERL1, TMEM260, MDM4, PLPPR2, CASC3, LMO7, LOC100287896, LIPT2, ECT2, USP30, ZNF839, HSPA13, FAM193A, MRPS30, HSPA1B, TMEM9B, EEF1AKMT4-ECE2, EEF1AKMT4, ALG3,
TMEM62, NUP214, RPS20, ZNF32, UTP23, NEDD4L, MZT1, BORA, H2BC13, H2AC13, RALGAPA2, DMRT2, CCDC77, ZNF416, TRDMT1, RAD50, SNAI3, CEP350, DCAF8, SFPQ, MRPL55, MRTO4, EMC1, RPL7A, MED22,
FAM149B1, ECD, VKORC1, TBCCD1, LRRC37A3, STK17A, SSBP2, ZNF589, GARS1, ERLIN2, FASTKD4, SNX18, YIF1A, GFUS, ZNF133, EPHB3, SLC25A28, CLINT1, HSP90B1, SCAND1, ANP32E, TFPT, PRPF31, DTWD2, ZNF148,
LARP1, SF3A3, GOLPH3L, ZNF26, GTF2B, RTEL1, KAT6B, BMS1, LENG8, ZNF263, NCOA5, PLEKHF2, SMARCAL1, NDUFS8, RALGDS, USF3, CRH, C7orf25, RDH11, OS9, TEP1, PWP1, FBXO4, PAQR4, MRPL38,
HIRIP3, CDC6, ZNF527, DNM1L, SF3B5, ACP6, MTR, SF3B6, MACROD1, ZNF605, TMEM258, FEN1, MAD2L1BP, GTPBP2, WASHC5, STARD4, NSMCE2, STT3A, SIRT2, NFKBIB, ETFBKMT, TOMM40, XPC, LSM3, MRPL39,
H2AX, CBX1, TOMM40L, BOLA2-SMG1P6, BORCS7, RABGAP1L, PCDH20, AHCTF1, STAT2, CSNK1G3, MAT2B, PDCD6, POLR3B, MAPK1IP1L, DNAJB11, THAP12, GVQW3, LPIN3, MRPL54, APBA3, FAM156A, NR1H3, ACP2, ZSWIM7, TTC19,
DNAH14, EXO5, DNAJC9, CC2D2B, BDH1, SLC30A5, VAMP4, NDUFAF6, DNM2, PRRC2B, AGAP11, ARL6IP1, DYNLL1, TTPAL, SEC13, MAX, MARS1, ARHGAP9, PEX3, ADAT2, PSMF1, PDRG1, RPIA, MSL2, ABCF2
